Organism: Homo sapiens
Source: PanelApp Australia gene panels (green: diagnostic grade; amber: borderline; red: low evidence) (part 2 of 2)

Genes on the panel, continued:
- MYH14: green, (monoallelic; Peripheral neuropathy, myopathy, hoarseness, and hearing loss MIM#614369) PMID:21480433 PMID:35274842
- SOD1: green, (monoallelic; Hereditary peripheral neuropathy, MONDO:0020127, SOD1-related) PMID:39932579
- HYCC1: amber, (biallelic; HMSN; Congenital cataracts, global developmental delay from 1 year, diffuse cerebral hypomyelination on MRI, neuropathy with SNCV)
- MT-TW (mitochondrially encoded tRNA tryptophan): green, (mitochondrial; Mitochondrial disease (MONDO:0044970), MT-TW-related) PMID:7695240 PMID:9266739
- DHTKD1: amber, (monoallelic; Charcot-Marie-Tooth disease axonal type 2Q MONDO:0014012)
- RFC1: green, (biallelic; Cerebellar ataxia, neuropathy, and vestibular areflexia syndrome OMIM 614575) PMID:30926972 PMID:33103729
- SCN9A: green, (both monoallelic and biallelic; Erythermalgia, primary, MIM# 133020; Insensitivity to pain, congenital, MIM# 243000)
- APOA1: green, (monoallelic; Amyloidosis, 3 or more types	105200; Renal failure, Axonal sensory-motor neuropathy, amyloid nephropathy)
- RETREG1: green, (biallelic; Neuropathy, hereditary sensory and autonomic, type IIB, 613115; HSAN/SFN) PMID:19838196 PMID:24327336
- RBM7: red, (biallelic; SMA-like spinal motor neuropathy; dHMN/dSMA) PMID:27193168
- ITPR3: green, (monoallelic; Charcot-Marie-Tooth disease, demyelinating, type 1J, MIM# 620111; Immunodeficiency 133 with ectodermal dysplasia with or without peripheral neuropathy, MIM# 621) PMID:32949214 PMID:24627108
- HARS1: green, (monoallelic; Charcot-Marie-Tooth disease, axonal, type 2W, MIM# 616625; MONDO:0014711) PMID:26072516
- DNAJA3: amber, (biallelic; Mitochondrial disease, MONDO:0044970, DNAJA3-related) PMID:34750646 PMID:30770860
- SPG11: green, (biallelic; HMSN; Hereditary Neuropathies) PMID:26556829 PMID:33581793
- PEX10: green, (biallelic; Failure to thrive, facial dimorphism, agenesis of the corpus callosum, death in first year of life, axonal motor neuropathy, progressive ataxia and sensory-moto) PMID:27230853 PMID:20695019
- AIFM1: green, (x-linked; Combined oxidative phosphorylation deficiency 6; Cowchock syndrome) PMID:3856385 PMID:22019070
- PLA2G6 (phospholipase A2 group VI): green, (biallelic; Infantile neuroaxonal dystrophy 1 (MIM#256600); Neurodegeneration with brain iron accumulation 2B (MIM#610217)) PMID:29859652
- AGTPBP1: green, (biallelic; Neurodegeneration, childhood-onset, with cerebellar atrophy, MONDO:0032650)
- ASCC1: green, (biallelic; Spinal muscular atrophy with congenital bone fractures 2) PMID:26924529
- REEP1: green, (both monoallelic and biallelic (but biallelic mutations cause a more severe disease form); Spinal muscular atrophy, distal, autosomal recessive, 6, MIM#620011; Neuronopathy, distal hereditary motor, type VB MIM#614751) PMID:27066569 PMID:31872057
- ATL3: green, (monoallelic; neuropathy, hereditary sensory, type 1F (MONDO:0014286)) PMID:24459106 PMID:30666337
- GAN: green, (biallelic; Giant axonal neuropathy-1, MIM# 256850) PMID:11062483
- PDXK: green, (biallelic; Axonal polyneuropathy; optic atrophy) PMID:32522499 PMID:31187503
- HADHA: green, (biallelic; LCHAD deficiency MIM#609016; Mitochondrial trifunctional protein deficiency MIM#609015) PMID:8871579 PMID:23868323
- FICD: green, (biallelic; Spastic paraplegia 92, autosomal recessive, MIM# 620911) PMID:36136088
- AAAS: green, (biallelic; HMSN; Glucocorticoid deficiency with achalasia)
- CHCHD10: green, (monoallelic; Spinal muscular atrophy, Jokela type, MIM# 615048) PMID:22535186 PMID:27066538
- MME: green, (both monoallelic and biallelic (but biallelic mutations cause a more severe disease form); Charcot-Marie-Tooth disease, axonal, type 2T, MIM# 617017; MONDO:0014866) PMID:26991897 PMID:27588448
- PRNP: green, (monoallelic; Prion diseases; peripheral neuropathy) PMID:31953922 PMID:31907995
- C19orf12: green, (both monoallelic and biallelic; Neurodegeneration with brain iron accumulation 4 (NBIA) (MONDO:0013674)) PMID:21981780
- CCT5: amber, (biallelic; Neuropathy, hereditary sensory, with spastic paraplegia, 256840; HMSN) PMID:16399879 PMID:25124038
- HADHB: amber, (biallelic; Mitochondrial Trifunctional Protein Deficiency 2 with Myopathy and Neuropathy MIM#320300) PMID:37388542 PMID:36063482
- NRG1: red, (biallelic; Peripheral neuropathy MONDO:0005244) PMID:35485770
- PMP22: green, (both monoallelic and biallelic; Charcot-Marie-Tooth disease, type 1A, MIM# 118220; Charcot-Marie-Tooth disease, type 1E, MIM# 118300) PMID:32412171 PMID:31777123
- KIF21A: green, (monoallelic; Fibrosis of extraocular muscles, congenital, 1/3B, MIM#135700) PMID:37921537 PMID:39643435
- RCC1: green, (biallelic; Infection-induced acute-onset axonal neuropathy, MIM# 621333) PMID:40683276
- SPTBN4: green, (biallelic; Neurodevelopmental disorder with hypotonia, neuropathy, and deafness MIM#617519) PMID:28540413 PMID:29861105
- INF2 (inverted formin 2): green, (monoallelic; Charcot Marie Tooth disease, dominant intermediate E, 614455; HMSN) PMID:22187985 PMID:30680856
- ERBB2: red, (biallelic; Visceral neuropathy, familial, 2, autosomal recessive, MIM # 619465, Complex neurocristinopathy) PMID:33497358
- MT-ND4: green, (mitochondrial; Mitochondrial disease (MONDO:0044970), MT-ND4-related) PMID:12707444 PMID:16120329
- DHX9: green, (monoallelic; Charcot-Marie-Tooth disease, MONDO:0015626, DHX9-related) PMID:37467750
- TRIP4: green, (biallelic; Spinal muscular atrophy with congenital bone fractures 1, MIM# 616866) PMID:26924529
- SCYL1: green, (biallelic; Spinocerebellar ataxia, autosomal recessive 21 (MIM#616719); acute infantile liver failure-cerebellar ataxia-peripheral sensory motor neuropathy syndrome (MONDO) PMID:26581903 PMID:30531813
- AARS1: green, (monoallelic; Charcot-Marie-Tooth disease, axonal, type 2N, MIM# 613287) PMID:20045102 PMID:22009580
- ETFDH: green, (biallelic; Multiple acyl-CoA dehydrogenase deficiency MONDO:0009282; sensory neuropathy) PMID:32608139 PMID:35309592
- ALDH18A1: green, (monoallelic; Spastic paraplegia 9A, autosomal dominant MIM#601162) PMID:32221810 PMID:11092761
- ACOX1: green, (monoallelic; Mitchell syndrome, MIM# 618960) PMID:32169171
- OPA3: green, (monoallelic; Optic atrophy 3 MONDO:0008133) PMID:31119193 PMID:28050599
- MTHFR: green, (biallelic; homocystinuria due to methylene tetrahydrofolate reductase deficiency, MONDO:0009353) PMID:33089527 PMID:33000330
- TRIM2: green, (biallelic; Charcot-Marie-Tooth disease, type 2R, MIM# 615490; MONDO:0014208) PMID:23562820 PMID:25893792
- ERCC8: green, (biallelic; Cockayne syndrome, type A MIM#216400)
- MPV17: green, (biallelic; HMSN; Charcot-Marie-Tooth disease, axonal, type 2EE, MIM# 618400) PMID:22508010 PMID:26437932
- NEMF: green, (both monoallelic and biallelic; Intellectual developmental disorder with speech delay and axonal peripheral neuropathy, MIM# 619099; Intellectual disability) PMID:32934225
- ZFYVE26: green, (biallelic; Spastic paraplegia 15 MIM#270700) PMID:17661097 PMID:19438933
- MFN2: green, (both monoallelic and biallelic; Charcot-Marie-Tooth disease, axonal, type 2A2A 609260; Charcot-Marie-Tooth disease, axonal, type 2A2B, MIM# 617087) PMID:15064763 PMID:15549395
- PCK2 (phosphoenolpyruvate carboxykinase 2, mitochondrial): amber, (biallelic; Peripheral neuropathy (MONDO#0005244), PCK2-related) PMID:36845668
- TTR: green, (monoallelic; Amyloidosis, hereditary, transthyretin-related MIM#105210; Cardiomyopathy) PMID:20301373 PMID:8071954
- PEX7: red, (biallelic; Refsum disease; Phytanic acid storage disease) PMID:20301447 PMID:12325024
- MT-TC (mitochondrially encoded tRNA cysteine): amber, (mitochondrial; Mitochondrial disease (MONDO:0044970), MT-TC-related) PMID:8829635 PMID:9185178
- RNASEH1: green, (biallelic; progressive external ophthalmoplegia with mitochondrial DNA deletions, autosomal recessive 2, MONDO:0014656) PMID:28508084 PMID:26094573
- GARS1: green, (monoallelic; HMSN, dHMN/dSMA; Spinal muscular atrophy, infantile, James type, MIM# 619042) PMID:17101916 PMID:22462675
- CADM3 (cell adhesion molecule 3): green, (monoallelic; Charcot-Marie-Tooth disease, axonal, type 2FF, MIM# 619519) PMID:33889941 PMID:38074074
- PRPS1: green, (x-linked; Charcot Marie Tooth disease, X linked recessive, 5, 311070; HMSN) PMID:17701900 PMID:24285972
- GBF1 (golgi brefeldin A resistant guanine nucleotide exchange factor 1): green, (monoallelic; Charcot-Marie-Tooth disease, dominant intermediate A, MIM# 606483; Axonal Neuropathy) PMID:32937143
- DYNC1H1: green, (monoallelic; Charcot-Marie-Tooth disease, axonal, type 20, MIM# 614228) PMID:21820100 PMID:32788638
- HSPB3: red, (monoallelic; HMSN, dHMN/dSMA; ?Neuronopathy, distal hereditary motor, type IIC, 613376) PMID:20142617 PMID:27549087
- GSN: green, (both monoallelic and biallelic (but biallelic mutations cause a more severe disease form); Amyloidosis, Finnish type MIM#105120) PMID:8395367 PMID:2176164
- UCHL1: green, (monoallelic; Neurodegenerative disease, MONDO:0005559, UCHL1-related) PMID:35986737
- CAPRIN1: green, (monoallelic; Childhood Dementia; Myoclonus-Ataxia) PMID:39878554
- PSMC3: amber, (biallelic; Deafness, cataract, impaired intellectual development, and polyneuropathy, MIM#619354) PMID:32500975
- BAG3: amber, (monoallelic; Myopathy, myofibrillar, 6 (MIM#612954; MONDO:0013061)) PMID:19085932
- DRP2: green, (x-linked; Peripheral neuropathy, MONDO:0005244, DRP2-related) PMID:22764250 PMID:26227883
- PNPLA6: green, (biallelic; Laurence-Moon Syndrome (LMS) MIM#245800; Spastic Paraplegia Type 39 MIM#612020) PMID:25299038 PMID:18313024
- MTTP: green, (biallelic; Abetalipoproteinemia (MIM#200100); Young onset) PMID:33994405
- CASP8: green, (biallelic; Autoimmune lymphoproliferative syndrome, type IIB MIM#607271) PMID:41026346
- BICD2: green, (monoallelic; Spinal muscular atrophy, lower extremity-predominant, 2A, autosomal dominant, MIM# 615290; MONDO:0014121) PMID:23664116 PMID:23664119
- MED25: red, (biallelic; Charcot-Marie-Tooth disease, type 2B2	MIM#605589) PMID:19290556 PMID:30039206
- VWA1: green, (biallelic; Hereditary motor neuropathy) PMID:33459760 PMID:33693694
- KIF1A: green, (biallelic; HSAN/SFN; Neuropathy, hereditary sensory, type IIC, 614213) PMID:21820098 PMID:28708278
- MYO9B: amber, (biallelic; Charcot-Marie-Tooth disease type 2 (MONDO:0018993), MYO9B-related) PMID:40382695
- FDXR: green, (biallelic; optic atrophy-ataxia-peripheral neuropathy-global developmental delay syndrome, MONDO:0034092) PMID:38885337 PMID:37046037
- SPTAN1: green, (monoallelic; Neuronopathy, distal hereditary motor, 11, autosomal dominant, MIM# 620528) PMID:33578420 PMID:31332438
- LYST (lysosomal trafficking regulator): green, (biallelic; Chediak-Higashi syndrome MIM#214500; MONDO:0008963) PMID:24521565 PMID:15790783
- NEFL: green, (both monoallelic and biallelic; Charcot Marie Tooth disease, type 2E, 607684; Charcot-Marie-Tooth disease, dominant intermediate G, 617882) PMID:10841809 PMID:12393795
- MCM3AP: green, (biallelic; Peripheral neuropathy, autosomal recessive, with or without impaired intellectual development, 618124) PMID:24123876 PMID:28633435
- MT-TL2: green, (mitochondrial; Mitochondrial disease (MONDO:0044970), MT-TL2-related) PMID:8923013 PMID:12398839
- TFG: green, (monoallelic; Hereditary motor and sensory neuropathy, Okinawa type, MIM# 604484) PMID:25098539 PMID:23553329
- SGPL1: amber, (biallelic; RENI syndrome (MIM#617575)) PMID:28077491 PMID:28165339
- SLC52A2: green, (biallelic; Brown-Vialetto-van Laere syndrome 2 (BVVLS2) (MONDO:0013867)) PMID:22740598 PMID:24253200
- VRK1: green, (biallelic; Neuronopathy, distal hereditary motor, autosomal recessive 10, MIM# 620542) PMID:31560180 PMID:32242460
- HSPB1: green, (both monoallelic and biallelic; Charcot-Marie-Tooth disease axonal type 2F MONDO:0011687) PMID:21785432 PMID:15122254
- YARS1: green, (monoallelic; Charcot-Marie-Tooth disease, dominant intermediate C, MIM# 608323; MONDO:0012012) PMID:16429158 PMID:24354524
- SLC52A3: green, (biallelic; Brown-Vialetto-Van Laere syndrome 1 (MIM#211530); dHMN) PMID:20206331
- CLP1: green, (biallelic; Pontocerebellar hypoplasia, type 10 (MIM#615803)) PMID:24766809 PMID:24766810
- LAMA2: green, (biallelic; LAMA2-related muscular dystrophy MONDO:0100228) PMID:41765988 PMID:37206914
- ZC4H2: green, (x-linked; Wieacker-Wolff syndrome, MONDO:0010758) PMID:40443119
- FBLN5: green, (monoallelic; Neuropathy, hereditary, with or without age-related macular degeneration, MIM#608895) PMID:32757322 PMID:31945625
- NDC1: green, (biallelic; Neurodevelopmental disorder with achalasia, polyneuropathy, and alacrima, MIM# 621328) PMID:39003500 PMID:19782045
- ATL1: green, (monoallelic; Neuropathy, hereditary sensory, type ID , MIM#613708; MONDO:0013381) PMID:21194679 PMID:24604904
- GNB4: green, (monoallelic; Charcot-Marie-Tooth disease, dominant intermediate F, MIM# 615185; MONDO:0014074) PMID:23434117 PMID:28642160
- AMACR: green, (biallelic; Alpha-methylacyl-CoA racemase deficiency (MIM#614307); Retinopathy, myelopathy, axonal or SNCV neuropathy, elevated phytanic and pristanic acids) PMID:36108118 PMID:10655068
- KIF1B: red, (monoallelic; Charcot Marie Tooth disease, type 2A1, 118210; HMSN) PMID:11389829 PMID:30126838
- DNAJB2: green, (biallelic; Neuronopathy, distal hereditary motor, autosomal recessive 5 (MIM#614881)) PMID:22522442 PMID:25274842
- CFAP276 (cilia and flagella associated protein 276): amber, (monoallelic; Charcot-Marie-Tooth disease, intermediate or demyelinating) PMID:31199454 PMID:32592472
- TRMT1L: red, (biallelic; Neurodevelopmental disorder, MONDO:0700092, TRMT1L-related) PMID:39786990
- SLC5A7: green, (monoallelic; Neuronopathy, distal hereditary motor, type VIIA, MIM# 158580; MONDO:0008024) PMID:23141292 PMID:15173594
- SPTLC2: green, (monoallelic; Neuropathy, hereditary sensory and autonomic, type IC, 613640; MONDO:0013337) PMID:20920666 PMID:23658386
- LAS1L: red, (x-linked; congenital lethal motor neuron disease) PMID:24647030
- MT-ATP8: amber, (mitochondrial; Mitochondrial disease MONDO:0044970, MT-ATP8 related) PMID:24153443 PMID:20207608
- HK1: green, (biallelic; HMSN; Neuropathy, hereditary motor and sensory, Russe type, 605285) PMID:19536174 PMID:26822750
- ELP1: green, (biallelic; Dysautonomia, familial, MIM# 223900; Riley-Day syndrome MONDO:0009131) PMID:11179008 PMID:11179021
- ERBB3: green, (biallelic; Visceral neuropathy, familial, 1, autosomal recessive, MIM# 243180; Complex neurocristinopathy) PMID:17701904 PMID:31752936
- DGUOK: green, (biallelic; Mitochondrial DNA depletion syndrome 3 (hepatocerebral type), MIM# 251880; Portal hypertension, noncirrhotic, 1, MIM# 617068)
- MT-TY: green, (mitochondrial; Mitochondrial disease (MONDO:0044970), MT-TY-related) PMID:11071502 PMID:11756614
- SARS1: green, (monoallelic; Genetic peripheral neuropathy MONDO#0020127, SARS1-related) PMID:36088542
- ATP7A: green, (x-linked; X-linked distal spinal muscular atrophy type 3 (MONDO:0010338)) PMID:20170900 PMID:33137485
- TRPA1: red, (monoallelic; Episodic pain syndrome, familial, 1; HSAN/SFN) PMID:20547126
- SEPTIN9: green, (monoallelic; Amyotrophy, hereditary neuralgic, MIM# 162100; HMSN) PMID:16186812 PMID:19451530
- COX20: green, (biallelic; Mitochondrial complex IV deficiency, nuclear type 11, MIM#619054)
- DST: green, (biallelic; Neuropathy, hereditary sensory and autonomic, type VI, MIM#	614653; MONDO:0013839) PMID:22522446 PMID:30371979
- LMNA: amber, (biallelic; Charcot-Marie-Tooth disease, type 2B1 , MIM#605588) PMID:11799477 PMID:28902413
- KLHL13: red, (x-linked; HMSN) PMID:24627108
- TDP1: amber, (biallelic; Spinocerebellar ataxia, autosomal recessive, with axonal neuropathy 1 , MIM# 607250) PMID:31182267 PMID:12244316
- PIGB (phosphatidylinositol glycan anchor biosynthesis class B): green, (biallelic; Developmental and epileptic encephalopathy 80 MONDO:0032822) PMID:31256876
- COX10: amber, (biallelic; Mitochondrial complex IV deficiency, nuclear type 3 (MIM#619046)) PMID:10767350
- MORC2: green, (monoallelic; Developmental delay, impaired growth, dysmorphic facies, and axonal neuropathy, MIM# 619090) PMID:32693025 PMID:26497905
- PRDM12: green, (biallelic; Neuropathy, hereditary sensory and autonomic, type VIII, MIM# 616488; MONDO:0014662) PMID:26005867 PMID:33789102
- DCAF8: amber, (monoallelic; ?Giant axonal neuropathy 2, autosomal dominant, 610100; HMSN) PMID:24500646
- PLAAT3: green, (biallelic; Lipodystrophy, familial partial, type 9, MIM# 620683)
- STUB1: green, (biallelic; Spinocerebellar ataxia, autosomal recessive 16, MIM#	615768) PMID:32342324 PMID:32337344
- IARS2: green, (biallelic; Cataracts, growth hormone deficiency, sensory neuropathy, sensorineural hearing loss, and skeletal dysplasia, MIM#	616007) PMID:28328135 PMID:30419932
- MT-TG: green, (mitochondrial; Mitochondrial disease (MONDO:0044970), MT-TG-related) PMID:8079988 PMID:9199564
- SLC5A6: green, (biallelic; Peripheral motor neuropathy, childhood-onset, biotin-responsive, MIM# 619903) PMID:35013551
- NUDT2 (nudix hydrolase 2): green, (biallelic; Muscular hypotonia; Global developmental delay) PMID:33058507 PMID:27431290
- MT-TF: green, (mitochondrial; Mitochondrial disease (MONDO:0044970), MT-TF-related) PMID:14659412 PMID:9771776
- SCN10A: green, (monoallelic; HSAN/SFN; Episodic pain syndrome, familial, 2, 615551) PMID:23115331 PMID:33775738
- UBA5 (ubiquitin like modifier activating enzyme 5): amber, (biallelic; Hypomyelinating neuropathy) PMID:32179706 PMID:26872069
- XK: green, (x-linked; McLeod syndrome with or without chronic granulomatous disease (MIM#300842)) PMID:11761473
- MT-TN: green, (mitochondrial; mitochondrial disease MONDO:0044970, MT-TN related)
- PDK3 (pyruvate dehydrogenase kinase 3): green, (x-linked; Charcot-Marie-Tooth disease, X-linked dominant, 6 MIM#300905; HMSN) PMID:23297365 PMID:26801680
- XRCC1: green, (biallelic; Spinocerebellar ataxia, autosomal recessive 26 MIM#617633) PMID:28002403 PMID:29472272
- ERCC4: green, (biallelic; ERCC4-related neuropathy MONDO:0100545) PMID:38040034 PMID:35699229
- GJB1: green, (x-linked; Charcot-Marie-Tooth neuropathy, X-linked dominant, 1, MIM# 302800; MONDO:0010549) PMID:8266101 PMID:17100997
- FXN: green, (biallelic; Friedreich ataxia, MIM#	229300)
- SNAP29: green, (biallelic; Cerebral dysgenesis, neuropathy, ichthyosis, and palmoplantar keratoderma syndrome (CEDNIK) Syndrome (MONDO:0012290) (MIM#609528); Cerebral Dysgenesis and sever) PMID:33977139
- CYP2U1: green, (biallelic; Spastic paraplegia 56, autosomal recessive, MIM#615030) PMID:23176821
- SCO2: green, (biallelic; autosomal recessive axonal charcot-marie-tooth disease due to copper metabolism defect MONDO:0033850) PMID:29351582 PMID:31844624
- POLG: green, (biallelic; Mitochondrial recessive ataxia syndrome (includes SANDO and SCAE) 607459) PMID:20301791
- BANF1: red, (monoallelic; Hereditary peripheral neuropathy, MONDO:0020127, BANF1-related) PMID:36980188
- GJB3: red, (HMSN; erythrokeratodermia variabilis, hearing impairment and peripheral neuropathy)
- RTN2: green, (biallelic; Neuronopathy, distal hereditary motor, autosomal recessive 11, with spasticity, MIM# 620854) PMID:38527963
- MFF: amber, (biallelic; Encephalopathy due to defective mitochondrial and peroxisomal fission 2 MIM# 617086) PMID:26783368
- DCTN1: green, (monoallelic; Neuronopathy, distal hereditary motor, type 7B, MONDO:0011879) PMID:12627231 PMID:15326253
- MMACHC: green, (biallelic; methylmalonic aciduria and homocystinuria type cblC, MONDO:0010184) PMID:35109910 PMID:33324334
- SPG7: red, (biallelic; hereditary spastic paraplegia 7, MONDO:0011803) PMID:35348942 PMID:38549004
- ARL6IP1: green, (biallelic; HSAN/SFN; Childhood-onset spastic paraplegia with mutilating, sensory>motor axonal neuropathy)
- PIEZO2: green, (biallelic; arthrogryposis, distal, with impaired proprioception and touch, MONDO:0014941) PMID:31968264 PMID:30941898

Panel: Hereditary Neuropathy
This panel contains genes that cause the following hereditary neuropathies in isolated forms or part of a complex phenotype, including complex neurological phenotypes, metabolic and syndromic disorders: - Charcot-Marie-Tooth disease or hereditary motor/sensory neuropathy (HMSN) - distal hereditary motor neuropathy (dHMN) - distal spinal muscular atrophy (dSMA) - hereditary sensory and autonomic neuropathy (HSAN) - small fibre neuropathy (SFN),
Parent terms: is a Neurology and neurodevelopmental disorders
